WAY-298849
Homo sapiens, Probes & Drugs

Targets (12):
- TP53 (tumor protein p53): biochemical pActivity 5.1
- TGR: biochemical pActivity 4.35
- PTPN11 (protein tyrosine phosphatase non-receptor type 11): biochemical pActivity 4.75
- MCL1 (MCL1 apoptosis regulator, BCL2 family member): biochemical pActivity 5.17
- MAPT (microtubule associated protein tau): biochemical pActivity 5.35
- FFP: biochemical pActivity 4.3
- NPC1 (NPC intracellular cholesterol transporter 1): biochemical pActivity 6.3
- PHKA2 (phosphorylase kinase regulatory subunit alpha 2): biochemical pActivity 5.05
- SMN1 (survival of motor neuron 1, telomeric): biochemical pActivity 5.55
- FBXO3 (F-box protein 3): biochemical pActivity 4.5
- ALDH1A1 (aldehyde dehydrogenase 1 family member A1): biochemical pActivity 4.4
- RAB9A (RAB9A, member RAS oncogene family): biochemical pActivity 6.3
